histone H3K56 methyltransferase activity
Mus musculus, Gene Ontology annotations

Catalysis of the reaction: S-adenosyl-L-methionine + histone H3 L-lysine (position 56) = S-adenosyl-L-homocysteine + histone H3 N6-methyl-L-lysine (position 56). This reaction is the addition of a methyl group to the lysine residue at position 56 of the histone H3 protein.

Identifier: GO:0140759
Synonyms: histone H3K56 methylase activity; histone lysine N-methyltransferase activity (H3-K56 specific); histone methyltransferase activity (H3-K56 specific); histone-H3K56 methyltransferase activity
Parent terms: is a protein-lysine N-methyltransferase activity; is a histone H3 methyltransferase activity
Aspect: molecular function
Evidence codes: IEA electronic annotation; IMP mutant phenotype; ISO sequence orthology

Genes annotated directly (1):
- Ehmt2 (euchromatic histone lysine N-methyltransferase 2): enables, IMP PMID:22387026; IEA; ISO
